microRNA set: GO0006874 cellular calcium ion homeostasis
Species: Homo sapiens
Database: miEAA, miRWalk GO mature

microRNAs (82):
- hsa-let-7a-5p
- hsa-let-7b-5p
- hsa-let-7c-5p
- hsa-let-7d
- hsa-let-7f-5p
- hsa-miR-1-3p
- hsa-miR-100-5p
- hsa-miR-103a-3p
- hsa-miR-10a-5p
- hsa-miR-122-5p
- hsa-miR-1226-3p
- hsa-miR-124-3p
- hsa-miR-125a-5p
- hsa-miR-125b-5p
- hsa-miR-126-3p
- hsa-miR-126-5p
- hsa-miR-135b-5p
- hsa-miR-142-3p
- hsa-miR-146a-5p
- hsa-miR-148b-3p
- hsa-miR-149-5p
- hsa-miR-155-5p
- hsa-miR-15b-5p
- hsa-miR-16-5p
- hsa-miR-17-3p
- hsa-miR-17-5p
- hsa-miR-183-5p
- hsa-miR-186-5p
- hsa-miR-18a-3p
- hsa-miR-192-5p
- hsa-miR-193b-3p
- hsa-miR-196a-5p
- hsa-miR-197-3p
- hsa-miR-199a-5p
- hsa-miR-21-5p
- hsa-miR-215-5p
- hsa-miR-22-3p
- hsa-miR-221-3p
- hsa-miR-222-3p
- hsa-miR-224-5p
- hsa-miR-23a-3p
- hsa-miR-24-2-5p
- hsa-miR-24-3p
- hsa-miR-25-3p
- hsa-miR-26b-5p
- hsa-miR-27b-3p
- hsa-miR-29b-3p
- hsa-miR-30a-5p
- hsa-mir-31
- hsa-miR-31-5p
- hsa-miR-3200-3p
- hsa-miR-320a-3p
- hsa-miR-324-5p
- hsa-miR-331-3p
- hsa-miR-335-5p
- hsa-miR-339-5p
- hsa-miR-342-3p
- hsa-miR-34a-5p
- hsa-miR-34b-5p
- hsa-miR-34c-5p
- hsa-miR-373-3p
- hsa-miR-374b-5p
- hsa-miR-375-3p
- hsa-miR-423-3p
- hsa-miR-484
- hsa-miR-486-5p
- hsa-miR-505-3p
- hsa-miR-505-5p
- hsa-miR-615-3p
- hsa-miR-633
- hsa-miR-671-5p
- hsa-miR-7-5p
- hsa-miR-744-3p
- hsa-miR-744-5p
- hsa-miR-769-5p
- hsa-miR-877-3p
- hsa-miR-9-3p
- hsa-miR-9-5p
- hsa-miR-92a-3p
- hsa-miR-92b-3p
- hsa-miR-93-5p
- hsa-miR-98-5p
